Organism: Homo sapiens
Source: Blood transcription modules (Li and others, 2014)

Genes (47):
- C5AR1 (complement C5a receptor 1)
- ADAP2 (ArfGAP with dual PH domains 2)
- TIMP2 (TIMP metallopeptidase inhibitor 2)
- FGD4 (FYVE, RhoGEF and PH domain containing 4)
- ZNF423 (zinc finger protein 423)
- GH1 (growth hormone 1)
- APCDD1 (APC down-regulated 1)
- UBASH3A (ubiquitin associated and SH3 domain containing A)
- LYN (LYN proto-oncogene, Src family tyrosine kinase)
- SOX7 (SRY-box transcription factor 7)
- TLR5 (toll like receptor 5)
- ECM1 (extracellular matrix protein 1)
- FPR1 (formyl peptide receptor 1)
- SULF2 (sulfatase 2)
- S100A12 (S100 calcium binding protein A12)
- SYK (spleen associated tyrosine kinase)
- TLR2 (toll like receptor 2)
- GATA3 (GATA binding protein 3)
- CDK14 (cyclin dependent kinase 14)
- JUP (junction plakoglobin)
- NOD2 (nucleotide binding oligomerization domain containing 2)
- TRAT1 (T cell receptor associated transmembrane adaptor 1)
- FZD8 (frizzled class receptor 8)
- TIAM2 (TIAM Rac1 associated GEF 2)
- CSF1R (colony stimulating factor 1 receptor)
- PLXNB2 (plexin B2)
- CCN2 (cellular communication network factor 2)
- WLS (Wnt ligand secretion mediator)
- PRKCD (protein kinase C delta)
- ENG (endoglin)
- LRP1 (LDL receptor related protein 1)
- RGL1 (ral guanine nucleotide dissociation stimulator like 1)
- CD3E (CD3 epsilon subunit of T-cell receptor complex)
- IL1RN (interleukin 1 receptor antagonist)
- BMP2 (bone morphogenetic protein 2)
- HMOX1 (heme oxygenase 1)
- BCL6 (BCL6 transcription repressor)
- FOXO1 (forkhead box O1)
- PTK2 (protein tyrosine kinase 2)
- PSD3 (pleckstrin and Sec7 domain containing 3)
- KLF4 (KLF transcription factor 4)
- ASAP2 (ArfGAP with SH3 domain, ankyrin repeat and PH domain 2)
- CCR1 (C-C motif chemokine receptor 1)
- KIF26A (kinesin family member 26A)
- SHANK3 (SH3 and multiple ankyrin repeat domains 3)
- HPSE (heparanase)
- GAB1 (GRB2 associated binding protein 1)

Module: regulation of signal transduction (M3)
